# spindle assembly defective early emb WBPhenotype:0000628

Organism: Caenorhabditis elegans
Source: WormEnrichr library Phenotypes WormBase 2018
Set type: genes associated with a phenotype

Genes (25):
mdf-2, zyg-1, Y41E3.13, sas-6, lmn-1, ran-1, tpxl-1, ran-3, tba-1, dhc-1, pck-2, zyg-9, air-1, F10E9.11, gip-1, spd-5, spd-2, sas-4, sas-5, tbg-1, epg-2, tba-2, sur-6, pfd-3, dnj-12
